Organism: Caenorhabditis elegans
Source: WormEnrichr library Coexpression Predicted GO Biological Process 2018
Set type: genes predicted for the term from their co-expression with genes already linked to it

Genes (200):
AC3.5, acdh-1, acn-1, acox-1.4, acox-1.6, act-5, acy-3, adt-2, agmo-1, ahcy-1, alp-1, apm-1, apy-1, aqp-7, asb-2, asd-2, asg-2, asp-2, atgp-1, bar-1, bas-1, bli-3, blmp-1, bre-1, bus-24,
bus-4, C05C8.7, C14B9.2, C14H10.3, C18B2.5, C37C3.2, C38H2.2, C45E5.1, catp-5, cept-1, col-128, cpna-1, cpr-5, csq-1, ctsa-2, ctsa-3.1, cysl-1, daf-22, deb-1, dep-1, dhcr-24, dhs-28, dnj-7, dpy-11, dpy-13,
dpy-18, dpy-2, dpy-3, dpy-31, dpy-4, dpy-5, dpy-7, dpy-8, dpyd-1, dre-1, ech-6, eff-1, egl-15, emb-9, eps-8, etfa-1, F09E5.3, F11E6.8, F35H10.10, F36H9.5, F43B10.1, F54D1.6, F56F10.1, flor-1, fozi-1,
fut-8, gas-1, gcp-2.1, glf-1, gly-5, gon-1, gpa-17, gpd-2, grh-1, gsnl-1, gta-1, hach-1, haf-4, haf-9, hlb-1, hpd-1, hphd-1, immt-1, inx-16, jph-1, K02G10.5, kgb-1, kin-2, let-4, let-653,
lev-11, lgc-21, lin-42, lon-3, lon-8, mab-31, madf-5, mans-2, mboa-1, mca-2, mec-5, meic-1, mlc-1, mlt-10, mnr-1, mrp-1, mthf-1, mup-2, mxl-3, myrf-1, nas-37, nekl-3, nep-2, nhl-1, nhx-2,
nhx-9, nid-1, nkb-3, nspg-6, pat-12, pat-2, pat-4, pcp-1, pcp-3, pcp-4, pept-1, phy-2, pmt-2, ptr-1, ptr-18, ptr-23, ptr-4, qua-1, R07E3.1, ram-2, rfip-1, rgl-1, rig-6, rol-6, rpl-11.2,
sams-1, sdha-1, set-30, slc-36.2, sma-5, sma-6, smp-2, soc-2, spl-1, sptl-1, sqt-1, sqt-2, srf-3, suro-1, T04B8.5, T06A4.3, T16G12.1, tag-123, tag-343, tatn-1, tdo-2, tmem-135, trak-1, tsp-14, twk-8,
uig-1, unc-112, unc-15, unc-52, unc-78, unc-82, unc-83, vab-19, vha-12, vha-14, vha-16, vha-20, vha-4, vha-5, vha-6, wrt-1, Y18H1A.9, Y32F6B.1, Y38F2AR.12, Y47G6A.19, ZC190.4, ZC434.9, zipt-13, zipt-2.1, zmp-2

Gene set: aspartate family amino acid biosynthetic process (GO:0009067)
